microRNA set: CGCCUCC
Species: Homo sapiens
Database: miEAA, miRBase Seed family mature

microRNAs (1):
hsa-miR-1281
